# Pericardial Effusion

Organism: Homo sapiens
Source: Enrichr library GeDiPNet 2023
Set type: genes associated with a disease
Resource: http://gedipnet.bicnirrh.res.in/

Genes (31):
C1QA ABCC9 ALG9 AARS2 CLCNKB NLRP3 PTPN14 LMNA RIT1 SLC12A3 KIAA0586 ADAMTS3 DNASE1L3 STAT4 PMM2 SCARB2 CDH23 IRAK1 PLAT MYBPC3 CCBE1 ACADVL C1R SPP1 PTGS2
EPHB4 TMEM151B SMAD4 FAT4 PLVAP GBA1
